Organism: Xenopus tropicalis
Source: Alliance of Genome Resources disease annotations
Evidence codes: IEA electronic annotation

Associated genes (1):
- thpo (thrombopoietin): marker via orthology, IEA based on THPO (Hsa)

Disease: arteriosclerosis obliterans
Common occlusive arterial disease which is caused by ATHEROSCLEROSIS. It is characterized by lesions in the innermost layer (ARTERIAL INTIMA) of arteries including the AORTA and its branches to the extremities. Risk factors include smoking, HYPERLIPIDEMIA, and HYPERTENSION.
Identifier: DOID:5160
Parent terms: is a arteriosclerosis
